abnormal cardiac ventricle morphology
Xenopus tropicalis, Xenbase phenotype annotations

Any unspecified morphological anomaly of the cardiac ventricle, such as, for example, abnormal shape or colour.

Identifier: XPO:0102368
Synonyms: abnormal morphology of cardiac ventricle

Genes whose perturbation gives this phenotype (2):
- coxfa4 (cytochrome c oxidase associated subunit FA4): CRISPR PMID:39967265
- smc5 (structural maintenance of chromosomes 5): CRISPR PMID:38203602
